# Chromosome Aberrations

Organism: Homo sapiens
Source: DisGeNET, all sources
Class: Cell or Molecular Dysfunction

Score 0.3 or more (16):
- NAT1 (N-acetyltransferase 1)
- CDK6 (cyclin dependent kinase 6)
- EPAS1 (endothelial PAS domain protein 1)
- ERCC1 (ERCC excision repair 1, endonuclease non-catalytic subunit)
- GSTM1 (glutathione S-transferase mu 1)
- GSTP1 (glutathione S-transferase pi 1)
- GSTT1 (glutathione S-transferase theta 1)
- KMT2A (lysine methyltransferase 2A)
- MYCN (MYCN proto-oncogene, bHLH transcription factor)
- OGG1 (8-oxoguanine DNA glycosylase)
- SULT1A2 (sulfotransferase family 1A member 2)
- SULT1A1 (sulfotransferase family 1A member 1)
- XPC (XPC complex subunit, DNA damage recognition and repair factor)
- XRCC4 (X-ray repair cross complementing 4)
- UBE2C (ubiquitin conjugating enzyme E2 C)
- POT1 (protection of telomeres 1)

UMLS: C0008625
